Organism: Homo sapiens
Source: LncTarD

Positively regulated targets (28):
- BCL2 (BCL2 apoptosis regulator): Lung cancer, apoptosis process(-); PMID 26265284
- BCL2L1 (BCL2 like 1): Lung cancer, apoptosis process(-); PMID 26265284
- CCNB1 (cyclin B1): Lung cancer, cell cycle(+); PMID 26265284
- CCND1 (cyclin D1): Atherosclerosis, cell proliferation(+);cell migration(+);WNT/beta-catenin signaling pathway(+); Lung cancer, cell cycle(+); PMID 29058802, 26265284
- CD274 (CD274 molecule): Ovarian cancer, immune evasion(+); PMID 31533774
- CDC25C (cell division cycle 25C): Lung cancer, cell cycle(+); PMID 26265284
- CHI3L1 (chitinase 3 like 1): Pancreatic ductal adenocarcinoma, cell growth(+);cell invasion(+); PMID 32120024
- CLIC5 (CLIC family member 5): Pancreatic ductal adenocarcinoma, cell growth(+);cell invasion(+); PMID 32120024
- CTNNB1 (catenin beta 1): Ovarian cancer, prognosis;cell proliferation(+);cell invasion(+); Atherosclerosis, cell proliferation(+);cell migration(+);WNT/beta-catenin signaling pathway(+); Breast cancer, cell migration(+);cell invasion(+);WNT/beta-catenin signaling pathway(+);epithelial to mesenchymal transition(+); Oral tongue squamous cell carcinoma, cell growth(-); Prostate cancer, transcriptional regulation, WNT/beta-catenin signaling pathway(-);cell cycle(-);cell proliferation(+);chemosensitivity(-); PMID 30452402, 29058802, 30676763, 31910357, 30809864
- CYB5R2 (cytochrome b5 reductase 2): Pancreatic ductal adenocarcinoma, cell growth(+);cell invasion(+); PMID 32120024
- CYP26B1 (cytochrome P450 family 26 subfamily B member 1): Pancreatic ductal adenocarcinoma, cell growth(+);cell invasion(+); PMID 32120024
- DDA1 (DET1 and DDB1 associated 1): Acute myeloid leukemia, ceRNA(miR-608), cell cycle(+);cell proliferation(+); PMID 31002141
- HMGA2 (high mobility group AT-hook 2): Oral tongue squamous cell carcinoma, ceRNA(miR-124-3p), WNT/beta-catenin signaling pathway(+);cell proliferation(+);cell migration(+);cell invasion(+); PMID 31910357
- HMGB3 (high mobility group box 3): Non-small cell lung cancer, ceRNA(miR-615-3p), glycolysis(+); PMID 31422060
- HOXA13 (homeobox A13): Esophagus squamous cell carcinoma, ceRNA(miR-30b);histone modification, tumorigenesis(+);cell metastasis(+); Gastric cancer, cancer progression(-); Pancreatic ductal adenocarcinoma, chemosensitivity(+); Laryngeal carcinoma, ceRNA(miR-128-3p), cell proliferation(+); PMID 28534516, 27108607, 25889214, 31328440
- HOXA9 (homeobox A9): Pancreatic cancer, cell stemness(+); PMID 28947139
- IL6 (interleukin 6): Ovarian cancer, immune evasion(+); PMID 31533774
- MIR196B (microRNA 196b): Acute myeloid leukemia, transcriptional regulation, apoptosis process(-); PMID 34845377
- MYC (MYC proto-oncogene, bHLH transcription factor): Atherosclerosis, cell proliferation(+);cell migration(+);WNT/beta-catenin signaling pathway(+); Papillary thyroid carcinoma, ceRNA(miR-744-5p), cell proliferation(+);apoptosis process(-); Oral tongue squamous cell carcinoma, cell growth(-); PMID 29058802, 32335029, 31910357
- PCNA (proliferating cell nuclear antigen): Atherosclerosis, cell proliferation(+);cell migration(+);WNT/beta-catenin signaling pathway(+); PMID 29058802
- SGK1 (serum/glucocorticoid regulated kinase 1): Colorectal cancer, transcriptional regulation, cell proliferation(-);cell invasion(-);apoptosis process(+); PMID 29274585
- SRF (serum response factor): Liver fibrosis, ceRNA(miR-150), cell proliferation(+); PMID 30548190
- SULT1A1 (sulfotransferase family 1A member 1): Pancreatic ductal adenocarcinoma, cell growth(+);cell invasion(+); PMID 32120024
- TGFBR1 (transforming growth factor beta receptor 1): Liver fibrosis, ceRNA(miR-148a), cancer progression(+); PMID 30562760
- TGFBR2 (transforming growth factor beta receptor 2): Liver fibrosis, ceRNA(miR-148a), cancer progression(+); PMID 30562760
- UCP2 (uncoupling protein 2): Pancreatic ductal adenocarcinoma, cell growth(+);cell invasion(+); PMID 32120024
- WDR5 (WD repeat domain 5): Esophagus squamous cell carcinoma, interact with protein, tumorigenesis(+);cell metastasis(-); Pancreatic cancer, interact with protein, cell stemness(+); Osteonecrosis, interact with mRNA, cell proliferation(+);cell differentiation(+); PMID 28534516, 28947139, 32714991
- ZEB1 (zinc finger E-box binding homeobox 1): Malignant glioma, ceRNA(miR-101), epithelial to mesenchymal transition(+); PMID 28886531

Negatively regulated targets (15):
- BABAM2 (BRISC and BRCA1 A complex member 2): Malignant glioma, interact with mRNA, cell growth(-); PMID 27733185
- BAD (BCL2 associated agonist of cell death): Lung cancer, apoptosis process(-); PMID 26265284
- CCNA2 (cyclin A2): Malignant glioma, cell growth(-); PMID 27733185
- CDK2 (cyclin dependent kinase 2): Malignant glioma, cell growth(-); PMID 27733185
- CDKN1A (cyclin dependent kinase inhibitor 1A): Colorectal cancer, cell proliferation(+); PMID 30229808
- DKK1 (dickkopf Wnt signaling pathway inhibitor 1): Colorectal cancer, cell metastasis(+); PMID 30229808
- E-cadherin: Oral tongue squamous cell carcinoma, cell growth(-); PMID 31910357
- LATS2 (large tumor suppressor kinase 2): Renal cell carcinoma, histone modification, cell growth(+);apoptosis process(+); Osteosarcoma, cell proliferation(+);cell migration(+);cell invasion(+);cell viability(+); PMID 30021349, 32634265
- miR-128-3p: Laryngeal carcinoma, sponge, cell proliferation(+); PMID 31328440
- miR-216a-5p: Prostate cancer, sponge, cell proliferation(+);cell migration(+); PMID 29884766
- miR-4301: Nasopharynx carcinoma, sponge, cell proliferation(+);cell migration(+);cell invasion(+);cell cycle(+); PMID 30685769
- miR-490-3p: Atherosclerosis, cell proliferation(-);cell migration(-); PMID 32081664
- miR-547-5p: Lung cancer, sponse, cell proliferation;cell invasion;cell metastasis;apoptosis process; PMID 30417217
- TP53 (tumor protein p53): Malignant glioma, cell growth(-); PMID 27733185
- TWIST1 (twist family bHLH transcription factor 1): Osteonecrosis, interact with mRNA, cell proliferation(+);cell differentiation(+); PMID 32714991

Targets, other relation (3):
- EZH2 (enhancer of zeste 2 polycomb repressive complex 2 subunit): Renal cell carcinoma, interact with protein, cell growth(+);apoptosis process(-); PMID 30021349
- JUN (Jun proto-oncogene, AP-1 transcription factor subunit): Ovarian cancer, interact with protein, immune evasion(+); PMID 31533774
- KDM1A (lysine demethylase 1A): Renal cell carcinoma, interact with protein, cell growth(+);apoptosis process(-); PMID 30021349

Regulator (lncRNA or gene): HOTTIP (HOXA distal transcript antisense RNA)
